# autosomal recessive intellectual developmental disorder 12

Organism: Xenopus tropicalis
Source: Alliance of Genome Resources disease annotations
Evidence codes: IEA electronic annotation

An autosomal recessive intellectual developmental disorder that has material basis in homozygous mutation in the ST3GAL3 gene on chromosome 1p34.

Associated genes (1):
- st3gal3 (ST3 beta-galactoside alpha-2,3-sialyltransferase 3): implicated via orthology, IEA based on ST3GAL3 (Hsa)

Identifier: DOID:0081180
Synonyms: intellectual disability, autosomal recessive 12; mental retardation, autosomal recessive 12; MRT12
Parent terms: is a autosomal recessive intellectual developmental disorder
